microRNA family: miR-183-5p.1 (seed AUGGCAC)
Species: Homo sapiens
Database: TargetScanHuman 8.0
Description: Members: hsa-miR-183-5p.1 UAUGGCACUGGUAGAAUUCACU
Method: default predictions from seed matches in 3' UTRs; a lower score predicts stronger repression

Cumulative weighted context++ score -0.4 or lower (107):
- ITGB1 (integrin subunit beta 1)
- WDCP (WD repeat and coiled coil containing)
- NCK2 (NCK adaptor protein 2)
- EI24 (EI24 autophagy associated transmembrane protein)
- HAPSTR1 (HUWE1 associated protein modifying stress responses)
- MACROD2 (mono-ADP ribosylhydrolase 2)
- DUSP10 (dual specificity phosphatase 10)
- MTMR6 (myotubularin related protein 6)
- SLAIN1 (SLAIN family member 1)
- NKAPD1 (NKAP domain containing 1)
- EPHX4 (epoxide hydrolase 4)
- BRMS1L (BRMS1 like transcriptional repressor)
- TCF7L2 (transcription factor 7 like 2)
- TPM1 (tropomyosin 1)
- HTR2A (5-hydroxytryptamine receptor 2A)
- FOXN2 (forkhead box N2)
- ZNF770 (zinc finger protein 770)
- CDK5R1 (cyclin dependent kinase 5 regulatory subunit 1)
- MAPK8IP1 (mitogen-activated protein kinase 8 interacting protein 1)
- RABGAP1L (RAB GTPase activating protein 1 like)
- UMAD1 (UBAP1-MVB12-associated (UMA) domain containing 1)
- LIN52 (lin-52 DREAM MuvB core complex component)
- RHPN2 (rhophilin Rho GTPase binding protein 2)
- FRMD6 (FERM domain containing 6)
- YAF2 (YY1 associated factor 2)
- FAM217B (family with sequence similarity 217 member B)
- ABRAXAS2 (abraxas 2, BRISC complex subunit)
- PEX19 (peroxisomal biogenesis factor 19)
- MTA1 (metastasis associated 1)
- ANKRD13C (ankyrin repeat domain 13C)
- UNC13B (unc-13 homolog B)
- REV1 (REV1 DNA directed polymerase)
- KCNK2 (potassium two pore domain channel subfamily K member 2)
- SCP2 (sterol carrier protein 2)
- SMCO4 (single-pass membrane protein with coiled-coil domains 4)
- ARHGAP6 (Rho GTPase activating protein 6)
- GJD2 (gap junction protein delta 2)
- ATP2C1 (ATPase secretory pathway Ca2+ transporting 1)
- PTS (6-pyruvoyltetrahydropterin synthase)
- PTPN4 (protein tyrosine phosphatase non-receptor type 4)
- TMSB4X (thymosin beta 4 X-linked)
- EEF2 (eukaryotic translation elongation factor 2)
- CTDSPL (CTD small phosphatase like)
- PPP2CA (protein phosphatase 2 catalytic subunit alpha)
- SLC25A15 (solute carrier family 25 member 15)
- PRKCI (protein kinase C iota)
- CEP170B (centrosomal protein 170B)
- ANKMY2 (ankyrin repeat and MYND domain containing 2)
- ANGEL2 (angel homolog 2)
- KIF2A (kinesin family member 2A)
- MAL2 (mal, T cell differentiation protein 2)
- PSEN2 (presenilin 2)
- PANK3 (pantothenate kinase 3)
- FRS2 (fibroblast growth factor receptor substrate 2)
- KLHL24 (kelch like family member 24)
- GNG5 (G protein subunit gamma 5)
- CRK (CRK proto-oncogene, adaptor protein)
- NUDT4 (nudix hydrolase 4)
- ATP2B4 (ATPase plasma membrane Ca2+ transporting 4)
- MBNL1 (muscleblind like splicing regulator 1)
- BTG1 (BTG anti-proliferation factor 1)
- CCNB1 (cyclin B1)
- SACS (sacsin molecular chaperone)
- PPP2R5C (protein phosphatase 2 regulatory subunit B'gamma)
- NPAS3 (neuronal PAS domain protein 3)
- USP6 (ubiquitin specific peptidase 6)
- L3MBTL3 (L3MBTL histone methyl-lysine binding protein 3)
- ATF2 (activating transcription factor 2)
- LSM11 (LSM11, U7 small nuclear RNA associated)
- YPEL5 (yippee like 5)
- RCN2 (reticulocalbin 2)
- SLC35A1 (solute carrier family 35 member A1)
- LHFPL2 (LHFPL tetraspan subfamily member 2)
- ICA1 (islet cell autoantigen 1)
- ZMYM2 (zinc finger MYM-type containing 2)
- PCYOX1 (prenylcysteine oxidase 1)
- SRSF2 (serine and arginine rich splicing factor 2)
- TTC7B (tetratricopeptide repeat domain 7B)
- KCNK10 (potassium two pore domain channel subfamily K member 10)
- XKR7 (XK related 7)
- IDH2 (isocitrate dehydrogenase (NADP(+)) 2)
- MDM4 (MDM4 regulator of p53)
- PCLAF (PCNA clamp associated factor)
- GNG12 (G protein subunit gamma 12)
- PFN2 (profilin 2)
- SREK1IP1 (SREK1 interacting protein 1)
- AKAP12 (A-kinase anchoring protein 12)
- RBMS1 (RNA binding motif single stranded interacting protein 1)
- ARPP19 (cAMP regulated phosphoprotein 19)
- CYYR1 (cysteine and tyrosine rich 1)
- CTDSP1 (CTD small phosphatase 1)
- CELF2 (CUGBP Elav-like family member 2)
- STC1 (stanniocalcin 1)
- RAB30 (RAB30, member RAS oncogene family)
- VSX2 (visual system homeobox 2)
- PDCD4 (programmed cell death 4)
- PAM (peptidylglycine alpha-amidating monooxygenase)
- PCGF5 (polycomb group ring finger 5)
- TCF4 (transcription factor 4)
- TMEM184C (transmembrane protein 184C)
- PNPT1 (polyribonucleotide nucleotidyltransferase 1)
- TMSB4Y (thymosin beta 4 Y-linked)
- EZR (ezrin)
- PPP2CB (protein phosphatase 2 catalytic subunit beta)
- SERP1 (stress associated endoplasmic reticulum protein 1)
- KLHL28 (kelch like family member 28)
- IRS1 (insulin receptor substrate 1)

Score from -0.4 to -0.2 (190):
AJAP1 XPOT GARRE1 GSE1 SPOPL KLHL3 HS3ST1 PIGX SCYL3 DNAJB4 PEX6 POPDC1 SRSF11 PPM1E DPP8 COL25A1 SLC25A36 SOCS6 AP3M1 BZW1 JADE2 P2RY1 FLRT3 ECPAS UBA3
MFAP3 RIMBP2 LCMT2 CX3CL1 ACVR2B GOLPH3 ACTR1A LMO3 AP3M2 AGPAT5 ENY2 HLF SMAD4 HSPH1 AMMECR1L STK38L AAK1 RYBP ZFPM2 CELF1 NRG1 TMED8 TMCC3 DAP AL590483.1
SUCO PRRC1 DKFZP761J1410 RNF168 GLRA3 RP11-113D6.10 NRBF2 CACNA1E KLHL23 DAB1 INSIG1 CELF6 CEP97 RNF138 PDCD6 ARFGAP2 GCLM PRUNE2 FAM169A ARHGEF37 CHD2 RAPGEF4 ARHGEF18 IRAG1 ISY1-RAB43
STX7 VANGL1 NR4A3 SLC6A6 RHOBTB1 TAOK1 EPHA7 EPHA4 SMPD3 USP47 H3-3B FCHO2 ITGB8 RPS6KA3 ARHGAP18 DAAM1 MXD4 LRP6 MAP3K2 DTNA NCS1 NR3C1 LRP1B PLEKHA5 CLVS2
CSMD1 DIP2A RALA DCX SRSF10 PLEKHA3 TMED7 SMIM14 MIB1 TET1 PLAG1 SYT17 FN1 QKI SLITRK3 FHDC1 ZEB2 TRIM24 TCF12 BEND3 GNAQ HBEGF PHF3 CTNNA2 DNAJA1
SEC24D TMEM150A PKD2 SIN3A THSD7B TAB3 BACH2 SIRPA ZFYVE26 RNF146 VPS37C PTDSS1 RNF2 GPR3 MAP3K4 GPAM SPRY3 PDE4D C5orf24 KCTD2 RORA PAX5 FOXP1 SLC44A1 FOXO1
TPM3 MAPK4 DGCR2 SNX30 RAB43 BMP2K UCHL3 ZEB1 RPL35 CSNK1G1 CLCN3 PRKACB MAPK1IP1L PALM2AKAP2 HECTD2 GABPB2 SIDT2 SEL1L NR4A2 KCNJ14 ERICH5 CLIC4 SLC30A8 ENAH FAT1
DAGLA SLITRK1 PPP2R2A SNX1 RAB15 GALNTL6 ARHGAP21 MAP4K5 ERN1 SAMD4A ZDHHC6 GPCPD1 ROBO2 SESN1 GOLGA7

Score weaker than -0.2, or not scored (212):
ABCA1, ABCB10, ABI2, ACVR2A, ADGRL1, ADGRL2, AFF4, AGO2, AMD1, APPBP2, ARHGAP26, ARID4B, ATP13A3, ATRN, AUTS2, AZIN1, B3GAT2, BAZ1B, BBOF1, BCL11B, BMI1, BNC2, BNIP3L, BRD4, CAB39,
CALN1, CAMK2D, CAND1, CBL, CC2D2B, CCDC50, CCND2, CDC73, CDH9, CDYL2, CELSR3, CERS6, CILK1, CNOT6L, COMMD3-BMI1, CPEB1, CPEB2, CSNK1G3, CSNK2A1, DDI2, DDIT4, DDX3X, DGKH, DMXL1, DOCK4,
DUSP13B, EGR1, EIF4A2, EIF5B, ELAPOR2, EMC3, EML4, ERBIN, ERP44, EVI5, FAM168A, FBN2, FGF9, FNDC3B, FRMD5, FUNDC2, G3BP1, GAN, GATAD2B, GMFB, GNB1, GREM2, GTF2H1, HCN1, HEATR1,
HLTF, HOXA9, HSPA9, IPPK, KANK1, KAZALD1, KCTD15, KDM2B, KHDRBS2, KIF13A, KLF7, KPNA4, LIN54, LNPEP, LRRC1, LRRC4C, LSAMP, LYPLA2, MAP7D2, MARK2, MED1, MED12L, MED13, MEF2C, MRTFB,
MSI2, MTDH, MUC15, MYO5B, NABP1, NADK2, NCKAP1, NFE2L1, NRAS, NRP1, NRP2, NRXN3, NTN4, NTNG1, NUFIP2, NXF1, OSBPL8, PAIP2, PDE3A, PDE7A, PGRMC2, PHB2, PHF6, PIGA, PIP4K2B,
PKNOX2, PKP4, PLAGL2, PLCB4, PLCXD3, PLXNA4, PPP6C, PRDM5, PRKAR2A, PRKCA, PSD3, PTCH1, PTPDC1, RAB11FIP4, RAB21, RAB8B, RAP2C, RBMX, RCAN3, REPS2, RFX3, RGS17, RNF157, RNF217, RP1-170O19.20,
RREB1, RSF1, RUNX1T1, SCN2A, SCN3A, SEMA3E, SEMA6D, SEPTIN7, SGMS1, SH3BGRL2, SHH, SIK3, SKIL, SLC1A2, SLC30A6, SLC35E3, SLC8A2, SMLR1, SNCB, SOBP, SOX6, SPATA17, SPATS2, SPECC1, SPRED1,
SSBP2, STIM2, STX10, STYX, SYT1, TEAD1, TET3, THSD7A, TIAM1, TLE4, TMEM170A, TNRC6B, TOMM70, TOX4, TRHDE, TRIM2, TSC1, TSC22D2, TUB, TXNDC5, UBE2V2, UBFD1, UBP1, UBXN10, UQCRB,
USF3, VPS13B, XPR1, YOD1, YTHDF3, ZBTB34, ZHX3, ZIC3, ZNF207, ZNF292, ZNF592, ZNF827
